Organism: Homo sapiens
Source: Harmonizome dataset PFOCR Pathway Figure Associations 2023
Set type: pathway

Genes (21):
- JUNB (JunB proto-oncogene, AP-1 transcription factor subunit)
- STMN1 (stathmin 1)
- TIAM1 (TIAM Rac1 associated GEF 1)
- CDK4 (cyclin dependent kinase 4)
- SMAD4 (SMAD family member 4)
- TCF4 (transcription factor 4)
- E2F2 (E2F transcription factor 2)
- HSPH1 (heat shock protein family H (Hsp110) member 1)
- MAPK9 (mitogen-activated protein kinase 9)
- ING1 (inhibitor of growth family member 1)
- KNTC1 (kinetochore associated 1)
- HMGB1 (high mobility group box 1)
- CDKN2A (cyclin dependent kinase inhibitor 2A)
- CDK2 (cyclin dependent kinase 2)
- KRAS (KRas proto-oncogene, GTPase)
- MAP3K4 (mitogen-activated protein kinase kinase kinase 4)
- NLK (nemo like kinase)
- EGFR (epidermal growth factor receptor)
- ID2 (inhibitor of DNA binding 2)
- SOX11 (SRY-box transcription factor 11)
- DSCAM (DS cell adhesion molecule)

Set: PMC2361340__F5
Differential targets of copy number-induced expression changes in key biochemical pathways between SCLC and NSCLC (Pathway Figure Optical Character Recognition, )
Study: PMC2361340
Link: https://pfocr.wikipathways.org/figures/PMC2361340__F5.html
